Organism: Homo sapiens
Source: miEAA, miRTarBase mature

microRNAs (7):
- hsa-miR-92a-3p
- hsa-miR-193b-3p
- hsa-miR-16-5p
- hsa-miR-505-3p
- hsa-miR-30a-5p
- hsa-miR-200c-3p
- hsa-miR-340-5p

microRNA set: TUBB3
